microRNA set: GO0070100 negative regulation of chemokine mediated signaling pathway
Species: Homo sapiens
Database: miEAA, miRWalk GO mature

microRNAs (7):
hsa-miR-125a-5p hsa-miR-98-5p hsa-miR-423-3p hsa-miR-25-3p hsa-miR-217-5p hsa-miR-148b-3p hsa-miR-330-3p
